Organism: Homo sapiens
Source: KEA3, BioGRID 2021 library
Content: binding partners from BioGRID

Interacting proteins (9):
- OGDH (oxoglutarate dehydrogenase)
- HSP90AA1 (heat shock protein 90 alpha family class A member 1)
- HSP90AB4P (heat shock protein 90 alpha family class B member 4, pseudogene)
- HSP90AB3P (heat shock protein 90 alpha family class B member 3, pseudogene)
- COPS5 (COP9 signalosome subunit 5)
- HSP90AB1 (heat shock protein 90 alpha family class B member 1)
- CDC37 (cell division cycle 37, HSP90 cochaperone)
- HSP90AA5P (heat shock protein 90 alpha family class A member 5, pseudogene)
- SUPT20H (SPT20 homolog, SAGA complex component)

Kinase: MYLK4 (myosin light chain kinase family member 4)
